miR-532-3p
Mus musculus, TargetScan Mouse

Method: predicted from conserved seed matches in 3' UTRs; 8mer sites are usually the strongest, then 7mer-m8 and 7mer-A1

Predicted targets whose best site is 7mer-1a (40):
Mtch2, Pom121, Tmem53, Cdk13, Col4a4, C2cd2l, Plp1, Adam19, Cc2d1b, Micall1, Arhgef10l, Eif4b, Stx5a, Kdm2a, Pdha1, Ttc32, Glg1, Ndc1, D430041D05Rik, Psmd11, Scn3b, Rasgef1a, Cpd, Gabrg2, Zfp474,
Rimbp2, Ephb2, Set, Gid4, Tmem106b, Ube2e3, Grhl2, Slc15a5, Sgsh, Peg10, Atp8a2, Hnrnpu, Tceanc2, Csnk1a1, Ust

Predicted targets whose best site is 7mer-m8 (115):
- Kcnd3 (potassium voltage-gated channel, Shal-related family, member 3)
- Dpysl3 (dihydropyrimidinase-like 3)
- Ube2z (ubiquitin-conjugating enzyme E2Z)
- Atxn7l3b (ataxin 7-like 3B)
- Zic4 (zinc finger protein of the cerebellum 4)
- Enah (ENAH actin regulator)
- Has3 (hyaluronan synthase 3)
- Zfp740 (zinc finger protein 740)
- Pappa (pregnancy-associated plasma protein A)
- Lrrc55 (leucine rich repeat containing 55)
- Lats1 (large tumor suppressor)
- Fosl2 (fos-like antigen 2)
- Crebzf (CREB/ATF bZIP transcription factor)
- Cux1 (cut-like homeobox 1)
- Timm17b (translocase of inner mitochondrial membrane 17b)
- Zfp703 (zinc finger protein 703)
- Slc8a2 (solute carrier family 8 (sodium/calcium exchanger), member 2)
- Draxin (dorsal inhibitory axon guidance protein)
- Vangl2 (VANGL planar cell polarity 2)
- Mtf1 (metal response element binding transcription factor 1)
- Prr12 (proline rich 12)
- Mxd4 (Max dimerization protein 4)
- Tbl2 (transducin (beta)-like 2)
- Dlg4 (discs large MAGUK scaffold protein 4)
- Trim71 (tripartite motif-containing 71)
- Des (desmin)
- Depdc5 (DEP domain containing 5)
- Gprasp3 (G protein-coupled receptor associated sorting protein family member 3)
- Plxna4 (plexin A4)
- Nptx1 (neuronal pentraxin 1)
- Ambra1 (autophagy/beclin 1 regulator 1)
- Fbxl19 (F-box and leucine-rich repeat protein 19)
- Dcaf6 (DDB1 and CUL4 associated factor 6)
- Nfkbia (nuclear factor of kappa light polypeptide gene enhancer in B cells inhibitor, alpha)
- Slc39a5 (solute carrier family 39 (metal ion transporter), member 5)
- Ube2d3 (ubiquitin-conjugating enzyme E2D 3)
- Rusc1 (RUN and SH3 domain containing 1)
- Sit1 (suppression inducing transmembrane adaptor 1)
- Dele1 (DAP3 binding cell death enhancer 1)
- Wdr20 (WD repeat domain 20)
- Stradb (STE20-related kinase adaptor beta)
- Gnl1 (guanine nucleotide binding protein-like 1)
- Dpep2 (dipeptidase 2)
- Gdnf (glial cell line derived neurotrophic factor)
- Srebf2 (sterol regulatory element binding factor 2)
- Ap2b1 (adaptor-related protein complex 2, beta 1 subunit)
- Wac (WW domain containing adaptor with coiled-coil)
- Prtg (protogenin)
- Aph1a (aph1 homolog A, gamma secretase subunit)
- Supt4a (SPT4A, DSIF elongation factor subunit)
- Mecp2 (methyl CpG binding protein 2)
- Cask (calcium/calmodulin dependent serine protein kinase)
- Osbpl6 (oxysterol binding protein-like 6)
- Wnt11 (WNT family member 11)
- Zfp553 (zinc finger protein 553)
- Cry2 (cryptochrome circadian regulator 2)
- Prkaca (protein kinase, cAMP dependent, catalytic, alpha)
- Ptprk (protein tyrosine phosphatase receptor type K)
- Napsa (napsin A aspartic peptidase)
- Zbtb20 (zinc finger and BTB domain containing 20)
- Ttc14 (tetratricopeptide repeat domain 14)
- Ube2e1 (ubiquitin-conjugating enzyme E2E 1)
- Crispld2 (cysteine-rich secretory protein LCCL domain containing 2)
- Galntl6 (UDP-N-acetyl-alpha-D-galactosamine:polypeptide N-acetylgalactosaminyltransferase-like 6)
- Cdc6 (cell division cycle 6)
- Atp13a3 (ATPase type 13A3)
- Myo18a (myosin XVIIIA)
- Hoxb9 (homeobox B9)
- Acap2 (ArfGAP with coiled-coil, ankyrin repeat and PH domains 2)
- Fxr2 (FMR1 autosomal homolog 2)
- Grap2 (GRB2-related adaptor protein 2)
- Padi1 (peptidyl arginine deiminase, type I)
- Tnpo3 (transportin 3)
- Ptger2 (prostaglandin E receptor 2 (subtype EP2))
- B4galt5 (UDP-Gal:betaGlcNAc beta 1,4-galactosyltransferase, polypeptide 5)
- Llgl2 (LLGL2 scribble cell polarity complex component)
- Nfix (nuclear factor I/X)
- Oprd1 (opioid receptor, delta 1)
- Plod3 (procollagen-lysine, 2-oxoglutarate 5-dioxygenase 3)
- Hectd1 (HECT domain E3 ubiquitin protein ligase 1)
- Shank1 (SH3 and multiple ankyrin repeat domains 1)
- Nfib (nuclear factor I/B)
- Elavl3 (ELAV like RNA binding protein 3)
- Zbtb7a (zinc finger and BTB domain containing 7a)
- Kpna6 (karyopherin subunit alpha 6)
- Lpcat3 (lysophosphatidylcholine acyltransferase 3)
- Prkcg (protein kinase C, gamma)
- Pianp (PILR alpha associated neural protein)
- Nlk (nemo like kinase)
- Foxj3 (forkhead box J3)
- Kdm5b (lysine demethylase 5B)
- Limk2 (LIM domain kinase 2)
- Gm9887 (predicted gene 9887)
- Rlf (rearranged L-myc fusion sequence)
- Bcorl1 (BCL6 co-repressor-like 1)
- Tnpo2 (transportin 2 (importin 3, karyopherin beta 2b))
- Itga9 (integrin alpha 9)
- Snx24 (sorting nexing 24)
- Cd300lg (CD300 molecule like family member G)
- Zdhhc8 (zinc finger, DHHC domain containing 8)
- Pip5k1a (phosphatidylinositol-4-phosphate 5-kinase, type 1 alpha)
- Krtcap2 (keratinocyte associated protein 2)
- Pik3cb (phosphatidylinositol-4,5-bisphosphate 3-kinase catalytic subunit beta)
- Xpo7 (exportin 7)
- Cbl (Cbl proto-oncogene)
- Ptgis (prostaglandin I2 (prostacyclin) synthase)
- Ccdc24 (coiled-coil domain containing 24)
- Ets1 (Ets proto-oncogene 1, transcription factor)
- Letmd1 (LETM1 domain containing 1)
- Otud5 (OTU domain containing 5)
- AI661453 (expressed sequence AI661453)
- Nipbl (NIPBL cohesin loading factor)
- Rusf1 (RUS family member 1)
- Tmem88 (transmembrane protein 88)
- A330017A19Rik (RIKEN cDNA A330017A19 gene)

Predicted targets whose best site is 8mer (132):
- Abcf2 (ATP-binding cassette, sub-family F member 2)
- Abi3 (ABI family member 3)
- Aebp2 (AE binding protein 2)
- Aff2 (AF4/FMR2 family, member 2)
- Afg3l2 (AFG3-like AAA ATPase 2)
- Ago4 (argonaute RISC catalytic subunit 4)
- Ak1 (adenylate kinase 1)
- Alcam (activated leukocyte cell adhesion molecule)
- Ap3s1 (adaptor-related protein complex 3, sigma 1 subunit)
- Arhgdib (Rho, GDP dissociation inhibitor beta)
- Arl6ip1 (ADP-ribosylation factor-like 6 interacting protein 1)
- Atp2b1 (ATPase, Ca++ transporting, plasma membrane 1)
- Banf1 (BAF nuclear assembly factor 1)
- Bbc3 (BCL2 binding component 3)
- Bet1 (Bet1 golgi vesicular membrane trafficking protein)
- Bmf (BCL2 modifying factor)
- Brf2 (BRF2, RNA polymerase III transcription initiation factor 50kDa subunit)
- Cacna1e (calcium channel, voltage-dependent, R type, alpha 1E subunit)
- Capn6 (calpain 6)
- Ccsap (centriole, cilia and spindle associated protein)
- Cd82 (CD82 antigen)
- Cdc42bpg (CDC42 binding protein kinase gamma)
- Cdh20 (cadherin 20)
- Cdhr4 (cadherin-related family member 4)
- Chd3 (chromodomain helicase DNA binding protein 3)
- Chfr (checkpoint with forkhead and ring finger domains)
- Chtop (chromatin target of PRMT1)
- Cldn2 (claudin 2)
- Clmp (CXADR-like membrane protein)
- Csad (cysteine sulfinic acid decarboxylase)
- Csf1 (colony stimulating factor 1 (macrophage))
- Csmd2 (CUB and Sushi multiple domains 2)
- Ctif (CBP80/20-dependent translation initiation factor)
- Ctsa (cathepsin A)
- Cul2 (cullin 2)
- Cyb561d1 (cytochrome b-561 domain containing 1)
- Cybb (cytochrome b-245, beta polypeptide)
- Cyria (CYFIP related Rac1 interactor A)
- Cyth1 (cytohesin 1)
- Dnaaf1 (dynein, axonemal assembly factor 1)
- Dnai4 (dynein axonemal intermediate chain 4)
- Dpysl2 (dihydropyrimidinase-like 2)
- Efna5 (ephrin A5)
- Efnb1 (ephrin B1)
- Eif4g3 (eukaryotic translation initiation factor 4 gamma, 3)
- Exoc6b (exocyst complex component 6B)
- Fam131b (family with sequence similarity 131, member B)
- Fgf16 (fibroblast growth factor 16)
- Foxd2 (forkhead box D2)
- Glp1r (glucagon-like peptide 1 receptor)
- Gopc (golgi associated PDZ and coiled-coil motif containing)
- Hmga2 (high mobility group AT-hook 2)
- Hpd (4-hydroxyphenylpyruvic acid dioxygenase)
- Hspa12a (heat shock protein family A (Hsp70) member 12A)
- Itga11 (integrin alpha 11)
- Itih5 (inter-alpha-trypsin inhibitor, heavy chain 5)
- Itpripl2 (inositol 1,4,5-triphosphate receptor interacting protein-like 2)
- Jpt2 (Jupiter microtubule associated homolog 2)
- Kcnh1 (potassium voltage-gated channel, subfamily H (eag-related), member 1)
- Kif13a (kinesin family member 13A)
- Klhl12 (kelch-like 12)
- Lbh (limb-bud and heart)
- Lrfn2 (leucine rich repeat and fibronectin type III domain containing 2)
- Macir (macrophage immunometabolism regulator)
- Manbal (mannosidase, beta A, lysosomal-like)
- Mapt (microtubule-associated protein tau)
- Marchf8 (membrane associated ring-CH-type finger 8)
- Mark3 (MAP/microtubule affinity regulating kinase 3)
- Mcam (melanoma cell adhesion molecule)
- Mmp16 (matrix metallopeptidase 16)
- Mpi (mannose phosphate isomerase)
- Myo5a (myosin VA)
- Mypn (myopalladin)
- Ndor1 (NADPH dependent diflavin oxidoreductase 1)
- Nedd8 (neural precursor cell expressed, developmentally down-regulated gene 8)
- Neu1 (neuraminidase 1)
- Nhej1 (non-homologous end joining factor 1)
- Nptn (neuroplastin)
- Nr1i2 (nuclear receptor subfamily 1, group I, member 2)
- Pde7b (phosphodiesterase 7B)
- Pfn4 (profilin family, member 4)
- Phlpp1 (PH domain and leucine rich repeat protein phosphatase 1)
- Pitpna (phosphatidylinositol transfer protein, alpha)
- Ppargc1a (peroxisome proliferative activated receptor, gamma, coactivator 1 alpha)
- Ppfia4 (protein tyrosine phosphatase, receptor type, f polypeptide (PTPRF), interacting protein (liprin), alpha 4)
- Ppip5k2 (diphosphoinositol pentakisphosphate kinase 2)
- Ppp6c (protein phosphatase 6, catalytic subunit)
- Ptp4a1 (protein tyrosine phosphatase 4a1)
- Ptprt (protein tyrosine phosphatase receptor type T)
- Rab9 (RAB9, member RAS oncogene family)
- Rgp1 (RAB6A GEF compex partner 1)
- Rprml (reprimo-like)
- Rsf1 (remodeling and spacing factor 1)
- Sem1 (SEM1, 26S proteasome complex subunit)
- Senp1 (SUMO1/sentrin specific peptidase 1)
- Shpk (sedoheptulokinase)
- Skida1 (SKI/DACH domain containing 1)
- Slc10a4 (solute carrier family 10 (sodium/bile acid cotransporter family), member 4)
- Slc23a1 (solute carrier family 23 (nucleobase transporters), member 1)
- Slc27a4 (solute carrier family 27 (fatty acid transporter), member 4)
- Slc4a9 (solute carrier family 4, sodium bicarbonate cotransporter, member 9)
- Smarcd1 (SWI/SNF related BAF chromatin remodeling complex subunit D1)
- Sorl1 (sortilin-related receptor, LDLR class A repeats-containing)
- Sowahc (sosondowah ankyrin repeat domain family member C)
- Sox12 (SRY (sex determining region Y)-box 12)
- Spocd1 (SPOC domain containing 1)
- Spring1 (SREBF pathway regulator in golgi 1)
- Stmn4 (stathmin-like 4)
- Stox2 (storkhead box 2)
- Sumo1 (small ubiquitin-like modifier 1)
- Syt7 (synaptotagmin VII)
- Tanc1 (tetratricopeptide repeat, ankyrin repeat and coiled-coil containing 1)
- Tcf23 (transcription factor 23)
- Tent4b (terminal nucleotidyltransferase 4B)
- Tet3 (tet methylcytosine dioxygenase 3)
- Tmem97 (transmembrane protein 97)
- Tmem9b (TMEM9 domain family, member B)
- Tmt1b (thiol methyltransferase 1B)
- Tomm22 (translocase of outer mitochondrial membrane 22)
- Traf6 (TNF receptor-associated factor 6)
- Trip4 (thyroid hormone receptor interactor 4)
- Tspoap1 (TSPO associated protein 1)
- Ube2o (ubiquitin-conjugating enzyme E2O)
- Vwa2 (von Willebrand factor A domain containing 2)
- Wdfy3 (WD repeat and FYVE domain containing 3)
- Wnt2b (wingless-type MMTV integration siteWNT)
- Xndc1 (Xrcc1 N-terminal domain containing 1)
- Xpot (exportin, tRNA (nuclear export receptor for tRNAs))
- Zbtb7c (zinc finger and BTB domain containing 7C)
- Zdhhc3 (zinc finger, DHHC domain containing 3)
- Zfp618 (zinc finger protein 618)
- Zfp768 (zinc finger protein 768)
